X-linked spermatogenic failure 2
Rattus norvegicus, Rat Genome Database disease ontology annotations

A spermatogenic failure that is characterized by meiotic arrest of spermatocytes and mixed testicular atrophy that has material basis in X-linked inheritance of mutation in the TEX11 gene on chromosome Xq13.

Identifier: DOID:0070185
Synonyms: male infertility from defect in meiosis; SPGFX2; TEX11-RELATED CONDITION
Parent terms: is a X-linked recessive disease; is a spermatogenic failure; is a azoospermia
Evidence codes: ISO sequence orthology

Genes annotated directly (1):
- Tex11 (testis expressed 11): ISO from OMIM; ISO from ClinVar PMID:25741868
